Disease: First degree atrioventricular block
Species: Homo sapiens
Database: DisGeNET, all sources
UMLS: C0085614
Class: Disease or Syndrome

Score 0.1 to 0.3 (25):
CACNA1C, CACNA2D1, CACNB2, CALM2, DMPK, GJA1, GJA5, KCND3, KCNJ8, PKP2, SCN1B, SCN2B, SCN5A, SCN10A, TBX5, SLMAP, KCNE3, HCN4, ABCC9, AKAP9, GPD1L, KCNE5, RANGRF, TRPM4, SCN3B

Score below 0.1, mostly text-mined (1):
EHD1
